PMC3186011__F1
Homo sapiens, Harmonizome dataset PFOCR Pathway Figure Associations 2023

Cell surface and endosomal recognition of viruses by Toll-like receptors (TLRs) (Pathway Figure Optical Character Recognition, )

Study: PMC3186011
Link: https://pfocr.wikipathways.org/figures/PMC3186011__F1.html
Set type: pathway

Genes (12):
TLR2 TLR9 TRAF6 TLR3 MKKS TLR7 IL6 IRF3 IL1A TRAF3 TLR4 IRF5
